Organism: Mus musculus
Source: Gene Ontology annotations
Aspect: biological process
Evidence codes: IMP mutant phenotype

Genes annotated directly (3):
- Lhx1 (LIM homeobox protein 1): involved in, IMP PMID:20711475
- Dab1 (disabled 1): involved in, IMP PMID:20711475
- Reln (reelin): involved in, IMP PMID:20711475

GO term: lateral motor column neuron migration
The orderly movement of a lateral motor column neuron from one site to another. A lateral motor column neuron is a motor neuron that is generated only on limb levels and send axons into the limb mesenchyme.
Identifier: GO:0097477
Parent terms: is a spinal cord motor neuron migration
